# B cell, Pancreas, Pancreatic Ductal Adenocarcinoma

Organism: Homo sapiens
Source: CellMarker 2.0
Tissue: Pancreas
Condition: Pancreatic Ductal Adenocarcinoma

Marker genes (8):
- BLK (BLK proto-oncogene, Src family tyrosine kinase): experiment (PMID 33986743)
- CD19 (CD19 molecule): experiment (PMID 31830001, 33986743)
- CR2 (complement C3d receptor 2): experiment (PMID 33986743)
- CD22 (CD22 molecule): experiment (PMID 33986743)
- MS4A1 (membrane spanning 4-domains A1): reported as CD20; experiment (PMID 31273297, 31830001, 33986743)
- CD79A (CD79a molecule): experiment (PMID 31273297)
- CD79B (CD79b molecule): experiment (PMID 31273297)
- CD52 (CD52 molecule): experiment (PMID 31273297)

Cell Ontology: CL:0000236
Papers: Single-cell RNA-seq highlights intra-tumoral heterogeneity and malignant progression in pancreatic ductal adenocarcinoma. Cell research 2019 (PMID 31273297) | Immunologic alterations in the pancreatic cancer microenvironment of patients treated with neoadjuvant chemotherapy and radiotherapy. JCI insight 2019 (PMID 31830001) | Identification, Validation, and Utilization of Immune Cells in Pancreatic Ductal Adenocarcinoma Based on Marker Genes. Frontiers in immunology 2021 (PMID 33986743)
